Organism: Homo sapiens
Source: Harmonizome dataset GO Biological Process Annotations 2015
Set type: biological process

Genes (7):
BGN, DCN, EGFLAM, MAMDC2, NDNF, SPOCK2, SPOCK3

Gene set: peptide cross-linking via chondroitin 4-sulfate glycosaminoglycan
The formation of a cross-link between peptide chains mediated by a chondroitin 4-sulfate glycosaminoglycan that originates from a typical O-glycosidic link to serine of one chain; the other chain is esterified, via the alpha-carbon of its C-terminal Asp, to C-6 of an internal N-acetylgalactosamine of the glycosaminoglycan chain. (Gene Ontology, GO_0019800)
Link: http://amigo.geneontology.org/amigo/term/GO:0019800
